Gastrocnemius myalgia
Homo sapiens, Human Phenotype Ontology gene annotations

Pain of the gastrocnemius muscle.

Identifier: HP:0031921
Synonyms: Calf muscle pain; Calf myalgia
Parent terms: is a Myalgia

Genes with this phenotype in their diseases (1):
- CHCHD10 (coiled-coil-helix-coiled-coil-helix domain containing 10): Lower motor neuron syndrome with late-adult onset (ORPHA:276435, frequent)
